microRNA set: fibroblast growth factor receptor signaling pathway involved in negative regulation of apoptotic process in bone marrow cell (GO:0035602)
Species: Homo sapiens
Database: miEAA, GO Annotations indirect mature

microRNAs (4):
hsa-miR-1-3p, hsa-miR-19b-1-5p, hsa-miR-125b-5p, hsa-miR-186-5p
